Organism: Homo sapiens
Source: miEAA, miRWalk GO mature

microRNAs (86):
- hsa-let-7b-5p
- hsa-let-7d-5p
- hsa-let-7e-5p
- hsa-miR-1-3p
- hsa-miR-100-5p
- hsa-miR-101-3p
- hsa-miR-101-5p
- hsa-miR-103a-3p
- hsa-miR-10a-5p
- hsa-miR-122-5p
- hsa-miR-1226-3p
- hsa-miR-124-3p
- hsa-miR-1245a
- hsa-miR-128-3p
- hsa-miR-1301-3p
- hsa-miR-130b-3p
- hsa-miR-132-3p
- hsa-miR-138-5p
- hsa-miR-142-3p
- hsa-miR-146a-5p
- hsa-miR-148b-3p
- hsa-miR-149-5p
- hsa-miR-155-5p
- hsa-miR-15a-5p
- hsa-miR-15b-5p
- hsa-miR-16-5p
- hsa-miR-17-3p
- hsa-miR-17-5p
- hsa-miR-181a-5p
- hsa-miR-186-5p
- hsa-miR-18a-3p
- hsa-miR-18a-5p
- hsa-miR-18b-5p
- hsa-miR-192-5p
- hsa-miR-193b-3p
- hsa-miR-197-3p
- hsa-miR-19b-3p
- hsa-miR-20a-5p
- hsa-miR-21-5p
- hsa-miR-210-3p
- hsa-miR-212-3p
- hsa-miR-215-5p
- hsa-miR-221-3p
- hsa-miR-222-3p
- hsa-miR-23b-3p
- hsa-miR-24-3p
- hsa-miR-26a-5p
- hsa-miR-26b-5p
- hsa-miR-27a-3p
- hsa-miR-29c-3p
- hsa-miR-30a-5p
- hsa-miR-30c-5p
- hsa-miR-31-5p
- hsa-miR-3144-3p
- hsa-miR-32-5p
- hsa-miR-320a-3p
- hsa-miR-324-5p
- hsa-miR-328-3p
- hsa-miR-331-3p
- hsa-miR-335-5p
- hsa-miR-339-5p
- hsa-miR-340-5p
- hsa-miR-342-3p
- hsa-miR-346
- hsa-miR-34a-5p
- hsa-miR-361-5p
- hsa-miR-373-3p
- hsa-miR-374a-5p
- hsa-miR-375-3p
- hsa-miR-421
- hsa-miR-484
- hsa-miR-505-3p
- hsa-miR-615-3p
- hsa-miR-744-5p
- hsa-miR-769-3p
- hsa-miR-769-5p
- hsa-miR-877-3p
- hsa-miR-877-5p
- hsa-miR-9-5p
- hsa-miR-92a-1-5p
- hsa-miR-92a-3p
- hsa-miR-92b-3p
- hsa-miR-93-5p
- hsa-miR-940
- hsa-miR-96-5p
- hsa-miR-99b-3p

microRNA set: GO0000724 double strand break repair via homologous recombination
